GO term: carbonyl reductase (NADPH) activity
Species: Canis lupus familiaris
Database: Gene Ontology annotations
Description: Catalysis of the reaction: a secondary alcohol + NADP+ = a ketone + H+ + NADPH.
Identifier: GO:0004090
Parent terms: is a alcohol dehydrogenase (NADP+) activity
Aspect: molecular function
Evidence codes: IBA biological aspect of ancestor; IEA electronic annotation

Genes annotated directly (3):
- DHRS1 (dehydrogenase/reductase 1): enables, IEA
- CBR3 (carbonyl reductase 3): enables, IEA; IBA
- LOC610164 (carbonyl reductase [NADPH] 1): enables, IEA

Genes annotated directly: enables, IBA; IEA (5):
LOC490617, CBR2, DHRS2, DCXR, DHRS4
